Organism: Mus musculus
Source: Gene Ontology annotations
Aspect: molecular function
Evidence codes: IEA electronic annotation; ISO sequence orthology

Genes annotated directly (1):
- Grhpr: enables, IEA; ISO

GO term: hydroxypyruvate reductase [NAD(P)H] activity
Catalysis of the reaction: (R)-glycerate + NAD(P)+ = 3-hydroxypyruvate + NAD(P)H + H+.
Identifier: GO:0016618
Parent terms: is a oxidoreductase activity, acting on the CH-OH group of donors, NAD or NADP as acceptor
Child terms with annotated genes: hydroxypyruvate reductase (NADH) activity (1); hydroxypyruvate reductase (NADPH) activity (1)
